Gene set: PMC7746703-42003 2020 1491 MOESM9 ESM.xlsx-Up-regulated Pathways In iBasal-Symbol
Species: Homo sapiens
Database: Enrichr library Rummagene signatures
Study: PMC7746703
Set type: gene sets mined from supplementary tables of open-access papers
Resource: https://rummagene.com/

Labelled up (229):
CD40LG, IFNA7, IL18R1, IL22RA2, IL4, ICAM1, ITGA4, CAMK2A, IL12RB1, TLR7, RB1, JAK2, IFNA1, MAP2K1, CFL1, NCF2, CDK5R1, IFNA16, E2F1, IL2, ZAP70, IL15, STAT3, TFDP1, TP53,
STAT1, GSK3B, CREBBP, IFNA2, MYL2, IL12B, CCR2, CCL4L2, CXCR4, IFNA6, IFNG, CCL18, KLRC4, IFNA13, PAK1, PRKAR2A, MYLK, TLR2, CD3D, CDKN2B, IFNB1, CDKN2D, MAPK13, KLRD1, IL7,
CD3E, DHFR2, SELP, CCR4, SYK, SIGLEC6, VCAM1, CDK1, CCL4L1, LIMK1, CHN1, IFNA4, TLR9, LCK, PIK3R1, CSF3, PTPN6, MAP2K6, CD80, VAV1, IL6, DHFR, SKP2, STAT5A, IFNA21,
ICOS, PRKAR1A, IL11, CCNH, IFNA10, CAMK2D, HLA-DRB4, IFNGR2, CCNA1, PTPRC, JAK3, CDKN1A, HLA-DRB1, CCNE1, CAMK2B, ITK, CSF1, GNB1, CTLA4, IL4R, PDGFRA, FLT3, TGFB2, IL22RA1, CD28,
PIK3CG, TNF, CCNB1, CCND2, IGF1, C5, PRKAR2B, CCND3, SELPLG, ARFIP2, IL10RB, C6, CCR3, SOCS3, HLA-DRA, CDK4, LTA, ITGAX, IFNA14, RALBP1, IFNGR1, MAP3K1, STAT5B, ATM, IFNA8,
PPP1R12B, IL13, CAMK4, ITGB2, CD8A, KNG1, HMOX1, CCR1, CSK, ADCY1, CAMK2G, STAT6, ATR, PLD1, KLRC1, HLA-DRB5, JAK1, WASF1, CDKN2A, TYK2, ABL1, HLA-DRB3, RAC1, ANPEP, CD7,
CDC25A, CCL3, CDK7, CCR7, CDK6, GNAS, TLR4, CD86, C3, CDKN2C, CD34, IL5, KLRC2, IL3, IL2RA, PRKAR1B, CD40, ITGB1, SMAD3, LAT, MAPK14, SMAD4, CD4, STAT4, CD5,
IFNA17, IL1A, B2M, BLVRB, IL18, PTPN11, CD33, CCR5, IL16, NOS2, CDK5, CSF2, CCL3L3, KITLG, IL10RA, TGFB1, RBL1, IFNA5, IL10, CD3G, PIK3CA, ICOSLG, MAPK8, HDAC1, IL17A,
EPO, TRIO, MAPK3, C7, RPS6KB1, BLVRA, CCND1, ETV5, PRKACB, ITGAL, CDKN1B, GRB2, CCL4, TFDP3, IL12A, STAT2, IL9, CDK2, CD2, GNGT1, CD247, TGFB3, IL12RB2, CXCR3, PDGFA,
JUN, CCL3L1, IL22, PTK2B
